epigenetic programming of gene expression
Danio rerio, Gene Ontology annotations

A epigenetic process that happens during embryonic development that modulates gene expression potential at later stages of development of the organism, including the adult. Epigenetic regulation takes place via chromatin remodeling either by modifying higher order chromatin fiber structure, nucleosomal histones, or cytosine DNA methylation.

Identifier: GO:0043045
Parent terms: is a epigenetic regulation of gene expression
Child terms with annotated genes: epigenetic programming in the zygotic pronuclei (2); genomic imprinting (1)
Aspect: biological process
Evidence codes: IMP mutant phenotype

Genes annotated directly (1):
- alx4a (ALX homeobox 4a): acts upstream of or within, IMP PMID:34607603

Further genes annotated to more specific terms (3):
stpg4, prmt7, stpg1
